# Human adenovirus 18 protein IIIa precursor (gene: L1)

Organism: Homo sapiens
Source: Enrichr library Virus-Host PPI P-HIPSTer 2020
Set type: human proteins that interact, or are predicted to interact, with a virus or viral protein
Resource: http://phipster.org/

Genes (22):
- APP (amyloid beta precursor protein)
- ATM (ATM serine/threonine kinase)
- BAG3 (BAG cochaperone 3)
- BRCA1 (BRCA1 DNA repair associated)
- CTNNB1 (catenin beta 1)
- EP300 (EP300 lysine acetyltransferase)
- ESR1 (estrogen receptor 1)
- GRB2 (growth factor receptor bound protein 2)
- HSPA4 (heat shock protein family A (Hsp70) member 4)
- HSPA5 (heat shock protein family A (Hsp70) member 5)
- HSPA8 (heat shock protein family A (Hsp70) member 8)
- MSN (moesin)
- SFN (stratifin)
- SRC (SRC proto-oncogene, non-receptor tyrosine kinase)
- STAT1 (signal transducer and activator of transcription 1)
- STAT3 (signal transducer and activator of transcription 3)
- UBC (ubiquitin C)
- YWHAE (tyrosine 3-monooxygenase/tryptophan 5-monooxygenase activation protein epsilon)
- YWHAG (tyrosine 3-monooxygenase/tryptophan 5-monooxygenase activation protein gamma)
- YWHAH (tyrosine 3-monooxygenase/tryptophan 5-monooxygenase activation protein eta)
- YWHAQ (tyrosine 3-monooxygenase/tryptophan 5-monooxygenase activation protein theta)
- YWHAZ (tyrosine 3-monooxygenase/tryptophan 5-monooxygenase activation protein zeta)
